PASK (PAS domain containing serine/threonine kinase)
Homo sapiens, KEA3, HIPPIE library

Content: binding partners from HIPPIE

Interacting proteins (83):
CEP44, SFRP4, ELP1, EIF4ENIF1, OBSL1, STK16, EEF1A1, LMNA, RPS6, ZNF574, ZNF550, RAB11FIP1, DEF8, EMILIN3, AGO2, RASL10B, PRPF6, ZBTB24, GYS1, PHKB, FRMD1, NOM1, NLK, PKIA, PIAS1,
DNASE2B, LAS1L, VTN, DCLRE1C, IQGAP3, PRKAA1, MET, MKI67, PSMB1, RAD50, EGLN3, GTF3C2, HSCB, HSPB1, TRIM41, AGO1, HJURP, HSP90AB1, MAPT, AP1G1, RAB4A, UVRAG, PDX1, TRMT2A, LMNB1,
WNT4, AURKA, NCF1, SENP5, PRR14L, NOL9, ZNF768, ZNF628, NUP98, THAP12, B9D2, PASK, IL2RA, WDR5, WNT7A, FGA, CREB1, FAM120A, CEP78, KCNH2, XPO1, ZNF638, KRT8, BAG6, FXN,
RECQL4, PFKFB1, PRG2, RFPL2, MAP7, TAF6L, HSP90AA1, KLK5
